Conjugation of salicylate with glycine
Rattus norvegicus, Reactome, Enrichment Map gene sets

Identifier: R-RNO-177128.1
Note: members projected from human orthologs

Genes (5):
Glyat, Glyatl3, Acsm5, Acsm2, Acsm4
